Organism: Mus musculus
Source: Mouse Genome Informatics, Mammalian Phenotype annotations of single-gene genotypes

Genes whose perturbation gives this phenotype (56):
- Dlg4 (discs large MAGUK scaffold protein 4): Dlg4<tm2.1Grnt>/Dlg4<tm2.1Grnt> PMID:20952458
- Cpt1c (carnitine palmitoyltransferase 1c): Cpt1c<tm1Fghe>/Cpt1c<tm1Fghe> PMID:22539351
- Cpne6 (copine VI): Cpne6<tm1.1Rueg>/Cpne6<tm1.1Rueg> PMID:27194588
- Srcin1 (SRC kinase signaling inhibitor 1): Srcin1<tm1Fdc>/Srcin1<tm1Fdc> PMID:24453341; Srcin1<tm1Fdc>/Srcin1<+> PMID:24453341
- Dact1 (dishevelled-binding antagonist of beta-catenin 1): Dact1<tm1.1Bnrc>/Dact1<tm1.1Bnrc> PMID:20335472
- Fmr1 (fragile X messenger ribonucleoprotein 1): Fmr1<tm1Cgr>/Y PMID:9144249; Fmr1<tm1Cgr>/Y PMID:25432536; Fmr1<tm1Usdn>/Y PMID:21220020
- Sctr (secretin receptor): Sctr<tm1Brd>/Sctr<tm1Brd> PMID:17008357
- Inka2 (inka box actin regulator 2): Inka2<tm1b(KOMP)Wtsi>/Inka2<tm1b(KOMP)Wtsi> PMID:36301793
- Slc12a5 (solute carrier family 12, member 5): Slc12a5<tm2Hsav>/Slc12a5<tm2Hsav> PMID:18093524; Slc12a5<tm1Hsav>/Slc12a5<tm2Hsav> PMID:18093524
- Klhl17 (kelch-like 17): Klhl17<em1Yph>/Klhl17<em1Yph> PMID:33256713; Klhl17<em1Yph>/Klhl17<+> PMID:33256713
- Cpeb3 (cytoplasmic polyadenylation element binding protein 3): Cpeb3<tm1.2Yshu>/Cpeb3<tm1.2Yshu> PMID:24155305
- Del(16Dgcr2-Hira)3Aam: Del(16Dgcr2-Hira)3Aam/+ PMID:18836441
- Bace1 (beta-site APP cleaving enzyme 1): Bace1<tm1Pcw>/Bace1<tm1Pcw> PMID:18385378
- Kdm5c (lysine demethylase 5C): Kdm5c<tm1.2Yshi>/Y PMID:26804915
- Lrrk2 (leucine-rich repeat kinase 2): Lrrk2<tm1.1Dlbe>/Lrrk2<tm1.1Dlbe> PMID:27383589
- Ftsj1 (FtsJ RNA 2'-O-methyltransferase 1): Ftsj1<tm1Tomik>/Y PMID:33771871
- Bdnf (brain derived neurotrophic factor): Bdnf<tm1.1Krj>/Bdnf<+> PMID:22492034
- Tanc1 (tetratricopeptide repeat, ankyrin repeat and coiled-coil containing 1): Tanc1<Gt(XE017)Byg>/Tanc1<Gt(XE017)Byg> PMID:21068316
- Arhgef6 (Rac/Cdc42 guanine nucleotide exchange factor 6): Arhgef6<tm1Kkut>/Y PMID:21989057
- Rps6ka5 (ribosomal protein S6 kinase A5): Rps6ka5<tm1.1Arte>/Rps6ka5<tm1.1Arte> PMID:22993422
- Nptn (neuroplastin): Nptn<tm1.2Mtg>/Nptn<tm1.2Mtg> PMID:24554721
- Csmd3 (CUB and Sushi multiple domains 3): Csmd3<em1Yawa>/Csmd3<em1Yawa> PMID:35245678
- Eif4h (eukaryotic translation initiation factor 4H): Eif4h<Gt(Ex279)Byg>/Eif4h<Gt(Ex279)Byg> PMID:22234171
- Zdhhc8 (zinc finger, DHHC domain containing 8): Zdhhc8<tm1Kara>/Zdhhc8<tm1Kara> PMID:18836441; Zdhhc8<tm1Kara>/Zdhhc8<+> PMID:18836441
- Shank3 (SH3 and multiple ankyrin repeat domains 3): Shank3<tm1Yhj>/Shank3<tm1Yhj> PMID:21558424; Shank3<tm3.1Gfng>/Shank3<tm3.1Gfng> PMID:26687841; Shank3<tm4.1Gfng>/Shank3<tm4.1Gfng> PMID:26687841; 2 more
- Scn1a (sodium channel, voltage-gated, type I, alpha): Scn1a<tm1.1Swl>/Scn1a<+> PMID:25725421
- Arhgap44 (Rho GTPase activating protein 44): Arhgap44<Gt(RRZ340)Byg>/Arhgap44<Gt(RRZ340)Byg> PMID:26969129
- Ehmt1 (euchromatic histone methyltransferase 1): Ehmt1<tm1Yshk>/Ehmt1<+> PMID:23175442
- Dnm1l (dynamin 1-like): Dnm1l<em1Hise>/Dnm1l<em1Hise> PMID:31603426
- Rab39b (RAB39B, member RAS oncogene family): Rab39b<tm1Pdad>/Y PMID:34761259
- Shank2 (SH3 and multiple ankyrin repeat domains 2): Shank2<tm1.1Tmb>/Shank2<tm1.1Tmb> PMID:22699619
- Rps6ka3 (ribosomal protein S6 kinase A3): Rps6ka3<tm1.1Kry>/Rps6ka3<tm1.1Kry> PMID:23742761
- Trap1 (TNF receptor-associated protein 1): Trap1<em1Iimcb>/Trap1<+> PMID:39333440
- Tsc2 (TSC complex subunit 2): Tsc2<tm1Tno>/Tsc2<+> PMID:25880340; Tsc2<tm1Djk>/Tsc2<+> PMID:25155956
- Kif3b (kinesin family member 3B): Kif3b<tm1Noh>/Kif3b<+> PMID:31746486
- Syngap1 (synaptic Ras GTPase activating protein 1 homolog (rat)): Syngap1<tm1Rlh>/Syngap1<+> PMID:23141534
- Gprasp2 (G protein-coupled receptor associated sorting protein 2): Gprasp2<tm1.1Jpe>/Y PMID:30926797
- Clstn1 (calsyntenin 1): Clstn1<tm1.1Uge>/Clstn1<tm1.1Uge> PMID:24966372
- Hivep2 (human immunodeficiency virus type I enhancer binding protein 2): Hivep2<tm1Sis>/Hivep2<tm1Sis> PMID:29233179
- Dbn1 (drebrin 1): Dbn1<tm1.1Lbc>/Dbn1<tm1.1Lbc> PMID:25865831; Dbn1<tm1.1Lbc>/Dbn1<+> PMID:25865831
- Ppara (peroxisome proliferator activated receptor alpha): Ppara<em1Tyrb>/Ppara<em1Tyrb> PMID:33279456; Ppara<em1Tyrb>/Ppara<+> PMID:33279456
- Tmem59 (transmembrane protein 59): Tmem59<tm1.1Tqw>/Tmem59<tm1.1Tqw> PMID:28058580
- Thoc2 (THO complex 2): Thoc2<em1Gecz>/Y PMID:38331934
- Cpeb4 (cytoplasmic polyadenylation element binding protein 4): Cpeb4<tm1.1Yshu>/Cpeb4<tm1.1Yshu> PMID:24386439
- Lzts1 (leucine zipper, putative tumor suppressor 1): Lzts1<tm1Kso>/Lzts1<tm1Kso> PMID:26490870
- Lrfn2 (leucine rich repeat and fibronectin type III domain containing 2): Lrfn2<tm1.1Jaru>/Lrfn2<tm1.1Jaru> PMID:28604739
- Cyfip2 (cytoplasmic FMR1 interacting protein 2): Cyfip2<M1N>/Cyfip2<M1N> PMID:24357318; Cyfip2<tm1(KOMP)Vlcg>/Cyfip2<+> PMID:25432536
- Chmp2b (charged multivesicular body protein 2B): Chmp2b<Gt(XL952)Byg>/Chmp2b<Gt(XL952)Byg> PMID:25698751
- C3 (complement component 3): C3<tm1Crr>/C3<tm1Crr> PMID:26400934
- Nrp2 (neuropilin 2): Nrp2<tm1.2Mom>/Nrp2<+> PMID:18657176
- Elfn1 (leucine rich repeat and fibronectin type III, extracellular 1): Elfn1<tm1.1Jaru>/Elfn1<tm1.1Jaru> PMID:25047565
- Tmem108 (transmembrane protein 108): Tmem108<tm1Lex>/Tmem108<tm1Lex> PMID:28096412
- Ccdc88a (coiled coil domain containing 88A): Ccdc88a<tm2.1Mat>/Ccdc88a<tm2.1Mat> PMID:25378165
- Srgap2 (SLIT-ROBO Rho GTPase activating protein 2): Srgap2<Gt(XH102)Byg>/Srgap2<Gt(XH102)Byg> PMID:22559944
- Adap1 (ArfGAP with dual PH domains 1): Adap1<tm1.1Ryya>/Adap1<tm1.1Ryya> PMID:33139322
- Srgap3 (SLIT-ROBO Rho GTPase activating protein 3): Srgap3<tm1.1Zi>/Srgap3<tm1.1Zi> PMID:22820399

Further genes annotated to more specific terms (58):
Adnp, Arf4, Atp9a, Bbs1, Bbs4, Bbs5, Caln1, Cul3, Dipk1c, Dlgap2, Dnajc30, Elp2, Fgf13, Filip1, Foxo6, Frmd5, Git1, Gpr158, Gpr88, Grin2b, Grn, Ip6k3, Jade2, Kansl1, Kctd13,
Kif21b, Kif4, Lrrtm1, Lrrtm3, Mir501, Myt1l, Nedd9, Nexmif, Nsmf, Otud7a, Pak2, Pcdh9, Phf21b, Pogz, Prss12, Rbfox3, Rem2, Rnf112, Rock2, Setd1a, Slc39a8, Smc3, Supt16, Susd4, Tafa5,
Tspan7, Ube3b, Upf3b, Vcp, Vrk2, Vrk3, Ythdf1, Zfp804a

Phenotype: abnormal dendritic spine morphology
any structural anomaly of the small membranous protrusion from the dendrite of a neuron that is involved in synaptic transmission; it typically receives input from a single synapse of an axon
Identifier: MP:0009936
Parent terms: is a abnormal dendrite morphology; is a abnormal postsynapse morphology
Child terms with annotated genes: abnormal dendritic spine density (56); abnormal dendritic spine length (14); abnormal dendritic mushroom spine morphology (10); abnormal dendritic stubby spine morphology (4); abnormal dendritic thin spine morphology (8); abnormal dendritic spine number (9)
